Disease: Binge Drinking
Species: Rattus norvegicus
Database: Rat Genome Database disease ontology annotations
Description: Drinking an excessive amount of ALCOHOLIC BEVERAGES in a short period of time.
Identifier: DOID:9006302
Parent terms: is a Alcohol-Related Disorders
Evidence codes: IEP expression pattern; IMP mutant phenotype; ISO sequence orthology

Genes annotated directly (72):
- Ache (acetylcholinesterase): IEP PMID:37402853
- Adh1c (alcohol dehydrogenase 1C (class I), gamma polypeptide): IEP PMID:23413777
- Adh4 (alcohol dehydrogenase 4 (class II), pi polypeptide): IEP PMID:23413777
- Aqp4 (aquaporin 4): IEP PMID:23102656
- Bdnf (brain-derived neurotrophic factor): IEP PMID:23588198; IEP PMID:33671048
- Ca3 (carbonic anhydrase 3): IEP PMID:22545783
- Casp3 (caspase 3): IEP PMID:23102656
- Ccl2 (C-C motif chemokine ligand 2): IEP PMID:23867237; IEP PMID:37402853
- Chat (choline O-acetyltransferase): IEP PMID:37402853
- Chrna7 (cholinergic receptor nicotinic alpha 7 subunit): IEP PMID:37402853
- Crh (corticotropin releasing hormone): IEP PMID:33671048
- Crhbp (corticotropin releasing hormone binding protein): treatment, ISO PMID:26247973
- Crhr1 (corticotropin releasing hormone receptor 1): IEP PMID:11045867
- Csf1r (colony stimulating factor 1 receptor): IEP PMID:30737481
- Cybb (cytochrome b-245 beta chain): IEP PMID:23867237
- Cyp2e1 (cytochrome P450, family 2, subfamily e, polypeptide 1): IEP PMID:22545783; IEP PMID:23413777; IEP PMID:29404485; 1 more
- Dnmt1 (DNA methyltransferase 1): ISO PMID:23423140
- Drd1 (dopamine receptor D1): IEP PMID:23413777
- Drd2 (dopamine receptor D2): IEP PMID:23413777
- Drd3 (dopamine receptor D3): IEP PMID:23413777
- Drd4 (dopamine receptor D4): IEP PMID:23413777 | susceptibility, ISO PMID:19393859
- Efhd2 (EF-hand domain family, member D2): ISO from CTD PMID:28397836
- Ehmt2 (euchromatic histone lysine methyltransferase 2): IEP PMID:37402853
- Fn1 (fibronectin 1): IEP PMID:23867237
- Fos (Fos proto-oncogene, AP-1 transcription factor subunit): IEP PMID:29407478
- Gabra1 (gamma-aminobutyric acid type A receptor subunit alpha 1): IEP PMID:23413777
- Gabra2 (gamma-aminobutyric acid type A receptor subunit alpha 2): IEP PMID:23413777
- Gabra3 (gamma-aminobutyric acid type A receptor subunit alpha 3): IEP PMID:23413777
- Gabra6 (gamma-aminobutyric acid type A receptor subunit alpha6): IEP PMID:23413777
- Gdnf (glial cell derived neurotrophic factor): IEP PMID:23588198; IMP PMID:23298382
- Gpx1 (glutathione peroxidase 1): IEP PMID:25864381
- Gpx3 (glutathione peroxidase 3): IEP PMID:25864381
- Gpx4 (glutathione peroxidase 4): IEP PMID:25864381
- Grm2 (glutamate metabotropic receptor 2): IEP PMID:23413777
- Grm5 (glutamate metabotropic receptor 5): IEP PMID:23413777
- Hdac1 (histone deacetylase 1): IEP PMID:30737481
- Hmgb1 (high mobility group box 1): IEP PMID:37402853; ISO PMID:23206318
- Il18 (interleukin 18): treatment, IEP PMID:29260441
- Il1b (interleukin 1 beta): IEP PMID:29458194; IEP PMID:37402853
- Il6 (interleukin 6): IEP PMID:29458194; IEP PMID:30737481 | treatment, IEP PMID:29260441
- Lhx8 (LIM homeobox 8): IEP PMID:37402853
- Mecp2 (methyl CpG binding protein 2): IEP PMID:30737481
- Mir125a (microRNA 125a): IEP PMID:27085842
- Mir223 (microRNA 223): ISO PMID:27679493
- mt-Co2 (cytochrome c oxidase II, mitochondrial): IEP PMID:23867237
- Myd88 (MYD88, innate immune signal transduction adaptor): IEP PMID:23867237
- Nfkbia (NFKB inhibitor alpha): IEP PMID:29458194
- Ngfr (nerve growth factor receptor): IEP PMID:37402853
- Npy1r (neuropeptide Y receptor Y1): ISO PMID:22218088 | ameliorates, ISO PMID:30647448
- Nr3c1 (nuclear receptor subfamily 3, group C, member 1): treatment, IMP PMID:22500955
- Ntrk2 (neurotrophic receptor tyrosine kinase 2): IEP PMID:33671048
- Ntsr2 (neurotensin receptor 2): IEP PMID:32623746
- Oprk1 (opioid receptor, kappa 1): IEP PMID:33671048
- Oprl1 (opioid related nociceptin receptor 1): IEP PMID:33671048; ISO PMID:29197086
- Parp1 (poly (ADP-ribose) polymerase 1): IEP PMID:23102656
- Pdyn (prodynorphin): IEP PMID:33671048
- Per2 (period circadian regulator 2): ISO PMID:30597578
- Pla2g4a (phospholipase A2 group 4A): IEP PMID:23102656
- Pla2g6 (phospholipase A2 group VI): IEP PMID:23102656
- Pnoc (prepronociceptin): IEP PMID:33671048
- Pomc (proopiomelanocortin): IEP PMID:11045867; IEP PMID:23792540; ISO PMID:30597578
- Rela (RELA proto-oncogene, NF-kB subunit): treatment, IEP PMID:29260441
- Rest (RE1-silencing transcription factor): IEP PMID:37402853
- S100b (S100 calcium binding protein B): IEP PMID:23867237
- Sirt1 (sirtuin 1): IEP PMID:24416161; IEP PMID:30737481
- Slc18a3 (solute carrier family 18 member A3): IEP PMID:37402853
- Slc23a2 (solute carrier family 23 member 2): IEP PMID:27085842
- Tlr2 (toll-like receptor 2): ISO PMID:23206318 | sexual dimorphism, ISO PMID:27711160
- Tlr3 (toll-like receptor 3): ISO PMID:23206318
- Tlr4 (toll-like receptor 4): IEP PMID:30737481; ISO PMID:23206318
- Tnf (tumor necrosis factor): IEP PMID:23867237; IEP PMID:29458194; IEP PMID:30737481
- Tph2 (tryptophan hydroxylase 2): susceptibility, ISO PMID:29697747
